GO term: integrin alpha1-beta1 complex
Species: Rattus norvegicus
Database: Gene Ontology annotations
Description: An integrin complex that comprises one alpha1 subunit and one beta1 subunit.
Identifier: GO:0034665
Synonyms: alpha1-beta1 integrin complex; VLA-1 complex
Parent terms: is a integrin complex
Aspect: cellular component
Evidence codes: IBA biological aspect of ancestor; IEA electronic annotation; ISO sequence orthology

Genes annotated directly (2):
- Itga1 (integrin subunit alpha 1): part of, IBA; IEA; ISO
- Itgb1 (integrin subunit beta 1): part of, ISO
